# thoracic segment skeleton

Organism: Mus musculus
Source: Alliance of Genome Resources curated wild-type expression
Aspect: anatomical structure
Further genes annotated only to more specific terms: 1092

Genes expressed here (188):
- Abca8b: (TS28, knock-in reporter) PMID:24194600
- Lsm11: (TS23, RNA in situ) PMID:21267068
- Ap4e1: (TS28, knock-in reporter) PMID:24194600
- Cngb1: (TS23, RNA in situ) PMID:21267068
- P4ha1: (TS23, RNA in situ) PMID:21267068
- Chrdl1: (TS21, RNA in situ) PMID:11401399
- Strn4: (TS28, knock-in reporter) PMID:24194600
- Trpc6: (TS28, knock-in reporter) PMID:24194600
- Pcx: (TS28, knock-in reporter) PMID:24194600
- Pde8a: (TS23, RNA in situ) PMID:21267068
- Eci2: (TS28, knock-in reporter) PMID:24194600
- Chrna1: (TS23, RNA in situ) PMID:21267068
- Col2a1: (TS26, northern) PMID:10213384
- Wars1: (TS28, knock-in reporter) PMID:24194600
- Parp11: (TS28, knock-in reporter) PMID:24194600
- Gal: (TS28, knock-in reporter) PMID:24194600
- Spp1: (TS26, northern) PMID:10213384
- Btbd3: (TS28, knock-in reporter) PMID:24194600
- Hoxb5: (TS23, RNA in situ) PMID:21267068
- Syne3: (TS28, knock-in reporter) PMID:24194600
- Mvp: (TS23, RNA in situ) PMID:21267068
- Ube2j1: (TS28, knock-in reporter) PMID:24194600
- Mat2a: (TS28, knock-in reporter) PMID:24194600
- Coro1a: (TS28, knock-in reporter) PMID:24194600
- Mthfsl: (TS28, knock-in reporter) PMID:24194600
- Wnt2b: (TS28, knock-in reporter) PMID:24194600
- Zhx3: (TS28, knock-in reporter) PMID:24194600
- Prelp: (TS28, knock-in reporter) PMID:24194600
- Mmp13: (TS26, northern) PMID:10213384
- Nin: (TS28, knock-in reporter) PMID:24194600
- Sik1: (TS28, knock-in reporter) PMID:24194600
- Adk: (TS23, RNA in situ) PMID:21267068
- Pcgf2: (TS28, knock-in reporter) PMID:24194600
- Rabl6: (TS28, knock-in reporter) PMID:24194600
- Penk: (TS28, knock-in reporter) PMID:24194600
- Tyms: (TS28, knock-in reporter) PMID:24194600
- Adamts18 (ADAM metallopeptidase with thrombospondin type 1 motif 18): (TS28, knock-in reporter) PMID:24194600
- Izumo1r: (TS28, knock-in reporter) PMID:24194600
- Ddrgk1: (TS28, knock-in reporter) PMID:24194600
- Arap1: (TS28, knock-in reporter) PMID:24194600
- Galp: (TS28, knock-in reporter) PMID:24194600
- Atp6v0a4: (TS28, knock-in reporter) PMID:24194600
- Marchf3: (TS28, knock-in reporter) PMID:24194600
- Lama4: (TS28, knock-in reporter) PMID:24194600
- Cck: (TS28, knock-in reporter) PMID:24194600
- Psmf1 (proteasome (prosome, macropain) inhibitor subunit 1): (TS28, knock-in reporter) PMID:24194600
- Rnf10: (TS28, knock-in reporter) PMID:24194600
- Plod3: (TS23, RNA in situ) PMID:21267068
- Hoxa9: (TS21, RNA in situ) PMID:7768176
- Ctdspl: (TS28, knock-in reporter) PMID:24194600
- Pabir2: (TS23, RNA in situ) PMID:21267068
- Samd9l: (TS28, knock-in reporter) PMID:24194600
- Spire2: (TS23, RNA in situ) PMID:21267068
- Col6a2: (TS28, knock-in reporter) PMID:24194600
- Mrps18c: (TS23, RNA in situ) PMID:21267068
- Fap: (TS23, RNA in situ) PMID:21267068
- Slc16a4: (TS23, RNA in situ) PMID:21267068
- Pcp4l1: (TS28, knock-in reporter) PMID:24194600
- Med28: (TS28, knock-in reporter) PMID:24194600
- Rln3: (TS28, knock-in reporter) PMID:24194600
- S100a10: (TS23, RNA in situ) PMID:21267068
- Inf2: (TS28, knock-in reporter) PMID:24194600
- Clspn: (TS28, knock-in reporter) PMID:24194600
- Kif2c: (TS28, knock-in reporter) PMID:24194600
- Snx27: (TS28, knock-in reporter) PMID:24194600
- Gpr20: (TS28, knock-in reporter) PMID:24194600
- Adhfe1: (TS23, RNA in situ) PMID:21267068
- Nutf2: (TS28, knock-in reporter) PMID:24194600
- Acsl5 (acyl-CoA synthetase long-chain family member 5): (TS28, knock-in reporter) PMID:24194600
- Acan: (TS26, northern) PMID:10213384; (TS23, RNA in situ) PMID:21267068
- Htra2: (TS28, knock-in reporter) PMID:24194600
- Runx1: (TS21, RNA in situ) PMID:25468972
- Cilk1: (TS28, knock-in reporter) PMID:24194600
- Ube3c: (TS28, knock-in reporter) PMID:24194600
- Unc45a: (TS28, knock-in reporter) PMID:24194600
- Adcyap1r1: (TS28, knock-in reporter) PMID:24194600
- Ibsp: (TS26, northern) PMID:10213384
- Il33: (TS28, knock-in reporter) PMID:24194600
- Atf2: (TS28, knock-in reporter) PMID:24194600
- Rnf144b: (TS23, RNA in situ) PMID:21267068
- Arf4: (TS23, RNA in situ) PMID:21267068
- Phpt1: (TS28, knock-in reporter) PMID:24194600
- Tm4sf4: (TS28, knock-in reporter) PMID:24194600
- Dbn1: (TS28, knock-in reporter) PMID:24194600
- Zzef1: (TS28, knock-in reporter) PMID:24194600
- Wsb2: (TS28, knock-in reporter) PMID:24194600
- Rest: (TS28, knock-in reporter) PMID:24194600
- Socs1: (TS28, knock-in reporter) PMID:24194600
- Lpp (LIM domain containing preferred translocation partner in lipoma): (TS28, knock-in reporter) PMID:24194600
- Aldoc: (TS28, knock-in reporter) PMID:24194600
- Mcam: (TS28, knock-in reporter) PMID:24194600
- Stk26: (TS28, knock-in reporter) PMID:24194600
- Col1a1: (TS26, northern) PMID:10213384
- Dctn2: (TS28, knock-in reporter) PMID:24194600
- Oxtr: (TS28, knock-in reporter) PMID:24194600
- Slc2a2: (TS28, knock-in reporter) PMID:24194600
- Rufy3: (TS28, knock-in reporter) PMID:24194600
- Trpc5: (TS28, knock-in reporter) PMID:24194600
- Gpx7: (TS23, RNA in situ) PMID:21267068
- C9orf72: (TS28, knock-in reporter) PMID:24194600
- Btbd1: (TS28, knock-in reporter) PMID:24194600
- Hbb-bh2: (TS28, knock-in reporter) PMID:24194600
- D1Pas1: (TS28, knock-in reporter) PMID:24194600
- Zdhhc23: (TS28, knock-in reporter) PMID:24194600
- Slc39a7: (TS28, knock-in reporter) PMID:24194600
- Ube2g1: (TS28, knock-in reporter) PMID:24194600
- Vps39 (VPS39 HOPS complex subunit): (TS28, knock-in reporter) PMID:24194600
- Mgp: (TS26, northern) PMID:10213384
- Col9a1: (TS26, northern) PMID:10213384
- Slc25a39: (TS23, RNA in situ) PMID:21267068
- Sst: (TS28, knock-in reporter) PMID:24194600
- B3gnt7 (UDP-GlcNAc:betaGal beta-1,3-N-acetylglucosaminyltransferase 7): (TS28, knock-in reporter) PMID:24194600
- S100a6: (TS28, knock-in reporter) PMID:24194600
- Rnf121 (ring finger protein 121): (TS28, knock-in reporter) PMID:24194600
- Slc38a7: (TS23, RNA in situ) PMID:21267068
- Npsr1: (TS28, knock-in reporter) PMID:24194600
- Synm: (TS28, knock-in reporter) PMID:24194600
- Ptpdc1: (TS28, knock-in reporter) PMID:24194600
- Pth1r: (TS26, northern) PMID:10213384
- Hbq1a: (TS28, knock-in reporter) PMID:24194600
- Gpr84: (TS28, knock-in reporter) PMID:24194600
- Ube2e2: (TS28, knock-in reporter) PMID:24194600
- Septin5: (TS28, knock-in reporter) PMID:24194600
- Scarf2: (TS28, knock-in reporter) PMID:24194600
- Fbln7: (TS28, knock-in reporter) PMID:24194600
- Acsm5: (TS23, RNA in situ) PMID:21267068
- S100a9: (TS23, RNA in situ) PMID:21267068
- Inpp5e: (TS28, knock-in reporter) PMID:24194600
- Nxn: (TS28, knock-in reporter) PMID:24194600
- Pdk4: (TS28, knock-in reporter) PMID:24194600
- Cul4a: (TS28, knock-in reporter) PMID:24194600
- Foxp4: (TS23, RNA in situ) PMID:21267068
- Prkab1: (TS28, knock-in reporter) PMID:24194600
- Lpin3: (TS28, knock-in reporter) PMID:24194600
- Ihh: (TS26, northern) PMID:10213384
- Fam20a: (TS28, knock-in reporter) PMID:24194600
- Rnf186: (TS28, knock-in reporter) PMID:24194600
- Fbxl22: (TS28, knock-in reporter) PMID:24194600
- Mmp8: (TS23, RNA in situ) PMID:21267068
- Cyp3a11: (TS23, RNA in situ) PMID:21267068
- Wnt5b: (TS28, knock-in reporter) PMID:24194600
- Amigo3: (TS28, knock-in reporter) PMID:24194600
- Uts2: (TS28, knock-in reporter) PMID:24194600
- Tbcc: (TS23, RNA in situ) PMID:21267068
- Olfm1: (TS23, RNA in situ) PMID:21267068
- Popdc3: (TS28, knock-in reporter) PMID:24194600
- Lgalsl: (TS23, RNA in situ) PMID:21267068
- Tgm3: (TS28, knock-in reporter) PMID:24194600
- Ascl2: (TS23, RNA in situ) PMID:21267068
- Aldoart2: (TS23, RNA in situ) PMID:21267068
- Asb15: (TS28, knock-in reporter) PMID:24194600
- Apln: (TS28, knock-in reporter) PMID:24194600
- Il6ra: (TS28, knock-in reporter) PMID:24194600
- Ppp4r2: (TS28, knock-in reporter) PMID:24194600
- Edn2: (TS28, knock-in reporter) PMID:24194600
- Pfkfb4: (TS28, knock-in reporter) PMID:24194600
- Col9a2: (TS23, RNA in situ) PMID:21267068
- Pcdh18: (TS28, knock-in reporter) PMID:24194600
- Fnta: (TS28, knock-in reporter) PMID:24194600
- Pthlh: (TS26, RT-PCR) PMID:10213384
- Mmd: (TS23, RNA in situ) PMID:21267068
- C1qtnf7: (TS28, knock-in reporter) PMID:24194600
- Sfi1: (TS23, RNA in situ) PMID:21267068
- Rln1 (relaxin 1): (TS28, knock-in reporter) PMID:24194600
- Atp13a2: (TS28, knock-in reporter) PMID:24194600
- Ssr4 (signal sequence receptor, delta): (TS23, RNA in situ) PMID:21267068
- Tns2: (TS23, RNA in situ) PMID:21267068
- Ccn5: (TS28, knock-in reporter) PMID:24194600
- Afap1l2: (TS28, knock-in reporter) PMID:24194600
- Cnmd (chondromodulin): (TS26, northern) PMID:10213384; (TS23, RNA in situ) PMID:21267068
- Spata6: (TS28, knock-in reporter) PMID:24194600
- Col11a2: (TS26, northern) PMID:10213384
- Pamr1: (TS23, RNA in situ) PMID:21267068
- Nub1: (TS28, knock-in reporter) PMID:24194600
- Vps13c: (TS28, knock-in reporter) PMID:24194600
- Tent4a: (TS28, knock-in reporter) PMID:24194600
- Ikzf5: (TS28, knock-in reporter) PMID:24194600
- Tmem97: (TS28, knock-in reporter) PMID:24194600
- Ikzf3: (TS28, knock-in reporter) PMID:24194600
- Chst8: (TS23, RNA in situ) PMID:21267068
- Col10a1: (TS26, northern) PMID:10213384
- Sdhb: (TS28, knock-in reporter) PMID:24194600
- Fastk: (TS28, knock-in reporter) PMID:24194600
- Rbp4: (TS28, knock-in reporter) PMID:24194600
- Acsm2: (TS23, RNA in situ) PMID:21267068
- Nphp1: (TS28, knock-in reporter) PMID:24194600
- Ypel3: (TS28, knock-in reporter) PMID:24194600
- Col5a1: (TS26, northern) PMID:10213384

Identifier: EMAPA:18025
Parent terms: part of skeleton; part of thoracic segment of trunk
Child terms with annotated genes: axial skeleton thoracic region (927); clavicle pre-cartilage condensation (8); scapula pre-cartilage condensation (8); clavicle cartilage condensation (12); scapula cartilage condensation (19); pectoral girdle skeleton (574); pectoral-thoracic cartilage condensation (197); pectoral-thoracic pre-cartilage condensation (129); rib cage (810)
